FNDC1
Homo sapiens, miEAA, miRTarBase mature

microRNAs (2):
hsa-miR-1207-3p hsa-miR-335-5p
